Organism: Homo sapiens
Source: DSigDB
Evidence: text mining of abstracts

Genes named with it (8):
- CALCA (calcitonin related polypeptide alpha): PMID 22246026, 23965396, 22321965, 20975053, 20236348, 22305629
- FOXC1 (forkhead box C1): PMID 23602496, 20464603, 22759854, 23587546, 21350792, 21473863
- HTR1B (5-hydroxytryptamine receptor 1B): PMID 21478802, 23228070, 23912626, 23583574, 23620146, 22934751
- HTR1D (5-hydroxytryptamine receptor 1D): PMID 23325368, 23583574, 23620146, 22934751, 19914713
- HTR4 (5-hydroxytryptamine receptor 4): PMID 22302025, 22462474, 22050410, 21950560, 23290148, 24430784
- MAOB (monoamine oxidase B): PMID 22435741, 22106962, 22106962, 22106962, 24206090
- P2RY2 (purinergic receptor P2Y2): PMID 23290148, 24289494, 22934751, 21389219, 21389219, 23695055
- PLXNA3 (plexin A3): PMID 23148799, 24708392, 21545233, 22086760, 22352764

Compound: SUMATRIPTAN SUCCINATE
